methylmalonic acidemia
Homo sapiens, GenCC gene-disease validity submissions

Identifier: MONDO:0002012

Genes (1):
- ZNF143 (zinc finger protein 143): moderate (autosomal recessive, PanelApp Australia) PMID:27349184
